Organism: Mus musculus
Source: miEAA, GO Annotations indirect mature

microRNAs (11):
- mmu-miR-126a-5p
- mmu-miR-1933-3p
- mmu-miR-27a-5p
- mmu-miR-297a-5p
- mmu-miR-297b-5p
- mmu-miR-297c-5p
- mmu-miR-3097-3p
- mmu-miR-434-3p
- mmu-miR-5119
- mmu-miR-675-3p
- mmu-miR-717

microRNA set: immune response-activating signaling pathway (GO:0002757)
